Organism: Homo sapiens
Source: ChEA3 tissue library, upper GI
Content: genes co-expressed with the factor in samples of this tissue

Co-expressed genes (300):
L2HGDH IGHVII-30-43 FBXO15 CACNA1A CHST12 SPTLC3 CLN5 ZC3H11D PCDHA4 FSIP2 TMEM212 GNRHR2 FCRL5 SLC35E3 MAB21L3 CYP46A1 TTC7B C2CD3 LINC02898 OPHN1 CFAP69 HTN1 PGBD4 WDPCP HLA-DQA1
TMEM45A ZNF397 FAM228B MIPOL1 RILPL1 RP11-290O12.1 AP002962.1 CCDC169 KIR3DX1 RP11-749H20.3 ASB3 CFAP54 LRRC69 KLRD1 ZNF280B HNRNPA1P54 PLA2G4C RPAP2 MCF2L2 ASTN2 ZNHIT1 LILRB4 PCDHB1 SCIN REL
MTO1 RP11-325O24.5 PARP15 ACBD7 SAG CCDC144A ADAM32 ATAD3C DCD CCDC122 SHISA9 NOPCHAP1 SCAND2P ZNF26 GPM6A FRK ZNF7 GRAMD4P3 REXO1L1P FBXL18 PRRG3 ZNF493 KIAA1328 GDPGP1 TRAPPC3L
C5AR2 ZNF268 SYT14 XAF1 SDC3 SRD5A1 KYNU TMTC3 RP11-229P13.2 POTEC SCLY SRGAP1 RIC8B MMAB NXPE3 SPP2 INTU NPM1P40 SLFN12L LCLAT1 KLHL34 AC006509.7 CTD-2062F14.2 FADS3 AVL9
AC073333.1 YIPF4 GOLGA8EP NEDD4 ZNF471 MYO15A RP11-274M17.1 SPATA6L TRABD2A HMGN1P14 KCNV1 SLC2A4 APOBEC3D SLC24A2 KLLN TPH2 RP13-643D4.1 KRT18P35 AC008810.1 AL135745.1 GUCA1C HTRA4 XRCC2 RP11-354K4.1 CYP4F9P
FAM241A SNRPBP1 TCAF2 GPR137C CYSLTR1 ORC6 TTC39B GOLGA8G RP11-484L7.1 MTRFR CUL4AP1 RP1-76C18.1 RPSAP48 PPM1N AC109486.1 EFR3B SLC3A1 SPATA17 FAM111B TOGARAM2 SCYL3 HEPACAM STPG1 ATP9B LCMT2
ZNF333 NEUROD2 OR13C5 PTGIR ADAMTSL3 RP11-93O17.2 TPRXL TTC39C AC131056.6 RP3-428A13.1 CCDC144BP CCNI2 AL023875.1 MYOG MMS22L KCNJ3 MIA2 SCD5 SLC25A45 GCNT4 AF111168.1 MSR1 ORAI2 TBC1D8B KCNJ15
TNFRSF13C NABP1 REXO1L6P LPIN1 CT45A8 EIF4E ZNF480 SZT2 AC073264.6 PLCE1 RP11-480G7.2 ZNF774 PUS7L TRIM72 WIPF3 MTHFD2P1 CRB1 C15orf40 ZSWIM1 SAGE1 RP11-192C21.3 RP11-111M22.2 SLC4A8 SRGAP2B ZNF70
SHOX ATXN3 ZNF83 PLD5 MTND1P23 MOSPD2 PLEKHA3 TRIM41 DPPA4 ARHGEF26 ATP5F1A CDH6 KARS1P3 RPL5P20 RNASEH2B RP11-38O23.4 RP11-363E6.1 RP11-359M6.2 AC005255.6 SULT1A1 ZNF37BP USP8 RP11-126M14.1 RPS6KA5 AC009299.4
FTO FYB2 TPH1 ZNF100 ORC4 LRTM1 RP5-994D16.11 GABBR2 MRPL40P1 GBP4 CLN3 CFLAR HERC2P8 NTNG1 ME2 RP11-153M7.3 RP11-24B13.2 RP11-179A10.2 TRIM73 ANKRD20A8P TTC19 GRIN2A GTF2IP13 TMEM106B RP11-580J4.1
PPARA PSG6 RP11-358L22.2 AC000367.1 BLOC1S6 RP11-154D6.2 RAD51C DDHD1 ZBTB8A RPS4XP5 CCL5 MIXL1 USF1 RBM22P2 RP11-617J18.1 ZNF891 SYTL2 RP3-455H14.1 RPGRIP1 MGAT4C RP3-435K13.1 MRPS23 KPNA5 ADAMTS4 RP11-347C12.12
RIC3 OR4N2 OSBPL6 ZNF37A ZNF445 MOGAT3 SLX4IP FAM124A FAM107A CT476828.21 CT476828.5 ZNF557 RIT1 TFPI ZNF688 ZSCAN30 TRBVB SFT2D2 RP5-928E24.4 CATSPERG ARID3A VSTM1 PLA2R1 SLC60A2P1 LMOD3

Transcription factor: ZBTB8B (zinc finger and BTB domain containing 8B)
